Organism: Homo sapiens
Source: miEAA, GO Annotations indirect mature

microRNAs (1):
hsa-miR-145-5p

microRNA set: 2-hydroxy-dATP hydrolase activity (GO:0106378)
